Gene list: nucleoside phosphate binding
Species: Homo sapiens
Database: Harmonizome dataset GO Molecular Function Annotations 2015
Description: Interacting selectively and non-covalently with nucleoside phosphate. (Gene Ontology, GO_1901265)
Link: http://amigo.geneontology.org/amigo/term/GO:1901265
Set type: molecular function

Genes (2228):
A1CF, AACS, AAK1, AARS1, AARS2, AASDH, ABCA1, ABCA10, ABCA12, ABCA13, ABCA2, ABCA3, ABCA4, ABCA5, ABCA6, ABCA7, ABCA8, ABCA9, ABCB1, ABCB10, ABCB11, ABCB4, ABCB5, ABCB6, ABCB7,
ABCB8, ABCB9, ABCC1, ABCC10, ABCC11, ABCC12, ABCC2, ABCC3, ABCC4, ABCC5, ABCC6, ABCC8, ABCC9, ABCD1, ABCD2, ABCD3, ABCD4, ABCE1, ABCF1, ABCF2, ABCF3, ABCG1, ABCG2, ABCG4, ABCG5,
ABCG8, ABL1, ABL2, ABT1, ACACA, ACACB, ACAD10, ACAD11, ACAD8, ACAD9, ACADL, ACADM, ACADS, ACADSB, ACADVL, ACIN1, ACLY, ACOT12, ACOX1, ACOX2, ACOX3, ACSBG1, ACSBG2, ACSF2, ACSF3,
ACSL1, ACSL3, ACSL4, ACSL5, ACSL6, ACSM1, ACSM2A, ACSM2B, ACSM3, ACSM4, ACSM5, ACSM6, ACSS1, ACSS2, ACSS3, ACTA1, ACTA2, ACTB, ACTBL2, ACTC1, ACTG1, ACTG2, ACTR1A, ACTR1B, ACTR2,
ACTR3, ACTR3B, ACTR3C, ACTR8, ACVR1, ACVR1B, ACVR1C, ACVR2A, ACVR2B, ACVRL1, ADCK1, ADCK2, ADCY1, ADCY10, ADCY2, ADCY3, ADCY4, ADCY5, ADCY6, ADCY7, ADCY8, ADCY9, ADH4, ADK, ADSS1,
ADSS2, AFG1L, AFG2A, AFG2B, AFG3L2, AGAP1, AGAP2, AGAP3, AGK, AGPS, AHCY, AIFM1, AIFM2, AIFM3, AK1, AK2, AK3, AK5, AK6, AK7, AK8, AK9, AKAP17A, AKAP7, AKT1,
AKT2, AKT3, ALDH18A1, ALDH1A3, ALDH9A1, ALK, ALPK1, ALPK2, ALPK3, ALYREF, AMHR2, ANKK1, ANXA6, AOX1, APAF1, APLF, APRT, ARAF, ARF1, ARF3, ARF4, ARF5, ARF6, ARFIP2, ARFRP1,
ARHGAP35, ARHGAP5, ARHGEF5, ARL1, ARL10, ARL11, ARL13A, ARL13B, ARL14, ARL15, ARL16, ARL2, ARL3, ARL4A, ARL4C, ARL4D, ARL5A, ARL5B, ARL5C, ARL6, ARL8A, ARL8B, ARL9, ASCC3, ASNS,
ASPDH, ASS1, ATAD1, ATAD2, ATAD2B, ATAD3A, ATAD3B, ATAD3C, ATAD5, ATL1, ATL2, ATL3, ATM, ATP10A, ATP10B, ATP10D, ATP11A, ATP11B, ATP11C, ATP12A, ATP13A1, ATP13A2, ATP13A3, ATP13A4, ATP13A5,
ATP1A1, ATP1A2, ATP1A3, ATP1A4, ATP2A1, ATP2A2, ATP2A3, ATP2B1, ATP2B2, ATP2B3, ATP2B4, ATP2C1, ATP2C2, ATP4A, ATP5F1A, ATP5F1B, ATP5F1D, ATP6AP1, ATP6V1A, ATP6V1B1, ATP6V1B2, ATP7A, ATP7B, ATP8A1, ATP8A2,
ATP8B1, ATP8B2, ATP8B3, ATP8B4, ATP9A, ATP9B, ATR, ATRX, AURKA, AURKB, AURKC, AXL, BAZ1B, BBS10, BBS12, BCKDK, BCR, BCS1L, BDH2, BLK, BLM, BMP2K, BMPR1A, BMPR1B, BMPR2,
BMS1, BMX, BOLL, BRAF, BRAP, BRIP1, BRSK1, BRSK2, BTAF1, BTK, BUB1, BUB1B, CACNA1B, CAD, CAMK1, CAMK1D, CAMK1G, CAMK2A, CAMK2B, CAMK2D, CAMK2G, CAMK4, CAMKK1, CAMKK2, CAMKV,
CARNS1, CARS1, CARS2, CASK, CAT, CBR3, CBR4, CCT2, CCT3, CCT4, CCT5, CCT6A, CCT6B, CCT7, CCT8, CCT8L2, CDC34, CDC42, CDC42BPA, CDC42BPB, CDC42BPG, CDC6, CDC7, CDK1, CDK10,
CDK11A, CDK11B, CDK12, CDK13, CDK14, CDK15, CDK16, CDK17, CDK18, CDK19, CDK2, CDK20, CDK3, CDK4, CDK5, CDK6, CDK7, CDK8, CDK9, CDKL1, CDKL2, CDKL3, CDKL4, CDKL5, CELF1,
CELF2, CELF3, CELF4, CELF5, CELF6, CENPE, CERK, CFTR, CGAS, CHD1, CHD1L, CHD2, CHD3, CHD4, CHD5, CHD6, CHD7, CHD8, CHD9, CHDH, CHEK1, CHEK2, CHFR, CHKA, CHKB,
CHST12, CHST15, CHTF18, CHUK, CIITA, CILK1, CIRBP, CIT, CKB, CKM, CKMT2, CLCN3, CLCN4, CLCN5, CLCN6, CLCN7, CLK1, CLK2, CLK3, CLK4, CLP1, CLPB, CLPX, CMPK1, CMPK2,
CNBD2, CNGA1, CNGA2, CNGA3, CNGA4, CNGB1, CNGB3, CNOT4, CNP, COASY, COQ6, COQ8A, CPEB1, CPEB2, CPEB3, CPEB4, CPLANE2, CPS1, CPSF6, CPSF7, CRCP, CREG1, CREG2, CRY1, CRY2,
CRYL1, CRYM, CRYZ, CRYZL1, CSF1R, CSK, CSNK1A1, CSNK1A1L, CSNK1D, CSNK1G1, CSNK1G2, CSNK1G3, CSNK2A1, CSNK2A2, CSNK2A3, CSTF2, CSTF2T, CTBP1, CTBP2, CTPS1, CTPS2, CUL9, CYB5R3, CYB5R4, CYBB,
D2HGDH, DALRD3, DAO, DAPK1, DAPK2, DAPK3, DARS1, DARS2, DAZ1, DAZ2, DAZ3, DAZ4, DAZAP1, DAZL, DCAF1, DCAKD, DCK, DCLK1, DCLK2, DCLK3, DCTPP1, DDR1, DDR2, DDX1, DDX10,
DDX11, DDX17, DDX18, DDX19A, DDX19B, DDX20, DDX21, DDX23, DDX24, DDX25, DDX27, DDX28, DDX31, DDX39A, DDX39B, DDX3X, DDX3Y, DDX4, DDX41, DDX42, DDX43, DDX46, DDX47, DDX49, DDX5,
DDX50, DDX51, DDX52, DDX53, DDX54, DDX55, DDX56, DDX59, DDX6, DDX60, DDX60L, DECR1, DGKA, DGKB, DGKD, DGKE, DGKG, DGKH, DGKI, DGKK, DGKQ, DGKZ, DGUOK, DHCR24, DHFR,
DHFR2, DHODH, DHRS3, DHX15, DHX16, DHX29, DHX30, DHX32, DHX33, DHX34, DHX35, DHX36, DHX37, DHX38, DHX40, DHX57, DHX58, DHX8, DHX9, DICER1, DIRAS1, DIRAS2, DIRAS3, DLD, DMC1,
DMPK, DNA2, DNAH1, DNAH10, DNAH11, DNAH12, DNAH14, DNAH2, DNAH3, DNAH5, DNAH6, DNAH7, DNAH8, DNAH9, DNAJA1, DNAJA2, DNAJA3, DNAJA4, DNAJC17, DNAJC27, DND1, DNM1, DNM1L, DNM2, DNM3,
DNMT1, DPH6, DPYD, DQX1, DRC11, DRG1, DRG2, DSTYK, DTYMK, DUOX1, DUS1L, DUS2, DUS3L, DUS4L, DXO, DYNC1H1, DYNC1LI1, DYNC1LI2, DYNC2H1, DYRK1A, DYRK1B, DYRK2, DYRK3, DYRK4, EARS2,
EEF1A1, EEF1A2, EEF2, EEFSEC, EFL1, EFTUD2, EGFR, EHD1, EHD2, EHD3, EHD4, EIF2AK1, EIF2AK2, EIF2AK3, EIF2AK4, EIF2B1, EIF2B2, EIF2S3, EIF3B, EIF3G, EIF4A1, EIF4A2, EIF4A3, EIF4B, EIF4H,
EIF5, EIF5B, ELAVL1, ELAVL2, ELAVL3, ELAVL4, ENOX1, ENOX2, ENPP1, ENTPD1, ENTPD2, ENTPD3, ENTPD8, EP400, EPB42, EPHA1, EPHA10, EPHA2, EPHA3, EPHA4, EPHA5, EPHA6, EPHA7, EPHA8, EPHB1,
EPHB2, EPHB3, EPHB4, EPHB6, EPRS1, ERAL1, ERAS, ERBB2, ERBB3, ERBB4, ERCC2, ERCC3, ERCC6, ERCC6L, ERCC6L2, ERN1, ERN2, ESRP1, ESRP2, ETFA, ETFDH, ETNK1, ETNK2, EWSR1, EXOSC10,
FAM114A2, FAM20B, FANCM, FARS2, FARSA, FARSB, FASN, FASTK, FBH1, FBP1, FCSK, FDXACB1, FER, FES, FGFR1, FGFR2, FGFR3, FGFR4, FGR, FHIT, FICD, FIGN, FIGNL1, FIGNL2, FKBP1B,
FKBP4, FLAD1, FLT1, FLT3, FLT4, FMO1, FMO2, FMO3, FMO4, FMO5, FOXRED2, FPGS, FPGT, FRK, FUS, FYN, G3BP1, G3BP2, G6PD, GAK, GAL3ST3, GAL3ST4, GALK1, GALK2, GAPDH,
GAPDHS, GARS1, GART, GATB, GATC, GBP1, GBP2, GBP3, GBP4, GBP5, GBP6, GBP7, GCDH, GCH1, GCK, GCLC, GDPGP1, GEM, GET3, GFER, GFM1, GFM2, GIMAP1, GIMAP2, GIMAP4,
GIMAP5, GIMAP6, GIMAP7, GIMAP8, GIMD1, GK, GK2, GK5, GLUD1, GLUD2, GLUL, GLYCTK, GLYR1, GMDS, GMPPB, GMPS, GNA11, GNA12, GNA13, GNA14, GNA15, GNAI1, GNAI2, GNAI3, GNAL,
GNAO1, GNAQ, GNAS, GNAT1, GNAT2, GNAT3, GNAZ, GNE, GNL1, GNL2, GNL3, GNL3L, GPD1, GPD1L, GPHN, GPN1, GPN2, GPN3, GRHPR, GRK1, GRK2, GRK3, GRK4, GRK5, GRK6,
GRK7, GRPEL1, GRPEL2, GRSF1, GSK3A, GSK3B, GSPT1, GSPT2, GSR, GSS, GTF2F2, GTPBP1, GTPBP10, GTPBP2, GTPBP3, GTPBP4, GTPBP6, GTPBP8, GUCY1A1, GUCY1A2, GUCY1B1, GUCY2C, GUCY2D, GUCY2F, GUF1,
GUK1, H1-7, H6PD, HADH, HADHA, HADHB, HAO1, HAO2, HARS1, HARS2, HASPIN, HBS1L, HCK, HCN1, HCN2, HCN3, HCN4, HDGF, HELB, HELLS, HELQ, HELZ2, HFM1, HHAT, HIBADH,
HINT1, HINT2, HINT3, HIPK1, HIPK2, HIPK3, HIPK4, HK1, HK2, HK3, HKDC1, HLCS, HLTF, HMGCR, HNRNPA0, HNRNPA1, HNRNPA1L2, HNRNPA2B1, HNRNPA3, HNRNPAB, HNRNPC, HNRNPCL1, HNRNPCL2, HNRNPD, HNRNPDL,
HNRNPF, HNRNPH1, HNRNPH2, HNRNPH3, HNRNPL, HNRNPLL, HNRNPM, HNRNPR, HNRNPU, HPGD, HPRT1, HRAS, HS3ST5, HSD11B2, HSP90AA1, HSP90AB1, HSP90B1, HSPA12A, HSPA12B, HSPA13, HSPA14, HSPA1L, HSPA2, HSPA4, HSPA4L,
HSPA5, HSPA6, HSPA8, HSPA9, HSPD1, HSPE1, HSPE1-MOB4, HSPH1, HTATSF1, HUNK, HYOU1, IARS1, IARS2, IDE, IDH1, IDH2, IDH3A, IDH3B, IDH3G, IDNK, IFIH1, IFT22, IFT27, IGF1R, IGF2BP1,
IGF2BP2, IGF2BP3, IGHMBP2, IKBKB, IKBKE, ILF2, ILK, IMPDH1, IMPDH2, INO80, INSR, INSRR, IP6K1, IP6K2, IP6K3, IPMK, IPPK, IRAK1, IRAK2, IRAK3, IRAK4, IRGC, IRGM, IRGQ, ITK,
ITM2B, ITM2C, ITPA, ITPK1, ITPKA, ITPKB, ITPKC, IVD, JAK1, JAK2, JAK3, KALRN, KARS1, KATNA1, KATNAL1, KATNAL2, KCNAB1, KCNH1, KCNJ1, KCNJ10, KCNJ11, KCNJ8, KCNT2, KDM1A, KDM1B,
KDR, KHK, KIAA0232, KIF11, KIF12, KIF13A, KIF13B, KIF14, KIF15, KIF16B, KIF17, KIF18A, KIF18B, KIF19, KIF1A, KIF1B, KIF1C, KIF20A, KIF20B, KIF21A, KIF21B, KIF22, KIF23, KIF24, KIF25,
KIF26A, KIF26B, KIF27, KIF2A, KIF2B, KIF2C, KIF3A, KIF3B, KIF3C, KIF4A, KIF4B, KIF5A, KIF5B, KIF5C, KIF6, KIF7, KIF9, KIFC1, KIFC2, KIFC3, KIT, KMO, KRAS, KSR1, KSR2,
KTI12, LANCL2, LARP6, LARP7, LARS1, LARS2, LATS1, LATS2, LCK, LDHB, LDHD, LEMD3, LIG1, LIG3, LIG4, LIMK1, LIMK2, LMTK1, LMTK2, LMTK3, LOC81691, LONP1, LONP2, LRGUK, LRRK1,
LRRK2, LRWD1, LSG1, LTB4R, LTK, LYN, MAGI1, MAGI3, MAK, MAOB, MAP2K1, MAP2K2, MAP2K3, MAP2K4, MAP2K5, MAP2K6, MAP2K7, MAP3K1, MAP3K10, MAP3K11, MAP3K12, MAP3K13, MAP3K14, MAP3K15, MAP3K19,
MAP3K2, MAP3K20, MAP3K21, MAP3K3, MAP3K4, MAP3K5, MAP3K6, MAP3K7, MAP3K8, MAP3K9, MAP4K1, MAP4K2, MAP4K3, MAP4K4, MAP4K5, MAPK1, MAPK10, MAPK11, MAPK12, MAPK13, MAPK14, MAPK15, MAPK3, MAPK4, MAPK6,
MAPK7, MAPK8, MAPK9, MAPKAPK2, MAPKAPK3, MAPKAPK5, MARF1, MARK1, MARK2, MARK3, MARK4, MARS1, MARS2, MAST1, MAST2, MAST3, MAST4, MASTL, MAT1A, MAT2A, MATK, MATR3, MBD1, MBD2, MBD3,
MCCC1, MCCC2, MCM2, MCM3, MCM4, MCM5, MCM6, MCM7, MCM8, MCM9, MCMDC2, MDH1, MDN1, ME1, ME2, ME3, MECP2, MELK, MERTK, MET, MFN1, MFN2, MICAL1, MICAL2, MICAL3,
MIEF1, MINK1, MIOX, MKI67, MKKS, MKNK1, MKNK2, MLH1, MLH3, MLKL, MMAA, MMAB, MOCS1, MOCS3, MOK, MOS, MOV10, MOV10L1, MRAS, MRPL23, MRPL39, MSH2, MSH3, MSH4, MSH5,
MSH6, MSI1, MSI2, MST1R, MTG1, MTG2, MTHFD1, MTHFD1L, MTHFR, MTHFSD, MTIF2, MTO1, MTOR, MTPAP, MTREX, MTRR, MUSK, MVD, MVK, MX1, MX2, MYEF2, MYH1, MYH10, MYH11,
MYH13, MYH14, MYH15, MYH2, MYH3, MYH4, MYH6, MYH7, MYH7B, MYH8, MYH9, MYLK, MYLK2, MYLK3, MYLK4, MYO10, MYO15A, MYO16, MYO18A, MYO18B, MYO19, MYO1A, MYO1B, MYO1C, MYO1D,
MYO1E, MYO1F, MYO1G, MYO3A, MYO3B, MYO5A, MYO5B, MYO5C, MYO6, MYO7A, MYO7B, MYO9A, MYO9B, N4BP2, NADK, NADK2, NADSYN1, NAGK, NAIP, NARS1, NARS2, NAT10, NAV2, NAXD, NAXE,
NCBP2, NCBP3, NDOR1, NDUFA10, NDUFA13, NDUFS2, NDUFV1, NEK1, NEK10, NEK11, NEK2, NEK3, NEK4, NEK5, NEK6, NEK7, NEK8, NEK9, NELFE, NIF3L1, NIFK, NIM1K, NIN, NKIRAS1, NKIRAS2,
NLK, NLRC3, NLRC4, NLRC5, NLRP1, NLRP10, NLRP11, NLRP12, NLRP13, NLRP14, NLRP2, NLRP3, NLRP4, NLRP5, NLRP6, NLRP7, NLRP8, NLRP9, NLRX1, NME1, NME3, NME4, NME5, NME6, NME7,
NME8, NME9, NMNAT1, NMNAT2, NMNAT3, NMRK1, NMRK2, NMUR2, NNT, NOA1, NOD1, NOD2, NOL8, NOL9, NOLC1, NONO, NOS1, NOS2, NOS3, NOX1, NOX4, NOX5, NPR1, NPR2, NPTN,
NRAS, NRBP1, NRBP2, NRK, NSF, NT5C, NT5C1A, NT5C2, NT5C3A, NT5C3B, NT5E, NT5M, NTPCR, NTRK1, NTRK2, NTRK3, NUAK1, NUAK2, NUBP1, NUBP2, NUBPL, NUCLEOLIN, NUDT16, NUDT2, NUGGC,
NVL, NWD1, NXF1, NXF3, NXF5, OAS1, OAS2, OAS3, OASL, OBSCN, OLA1, OPA1, OPLAH, ORC1, ORC4, ORC5, OXSR1, P2RX1, P2RX2, P2RX3, P2RX4, P2RX5, P2RX6, P2RX7, P2RY1,
P2RY4, PABPC1, PABPC1L, PABPC3, PABPC4, PABPC5, PABPN1, PABPN1L, PAICS, PAK1, PAK2, PAK3, PAK4, PAK5, PAK6, PALM3, PAN3, PANK1, PANK2, PANK3, PANK4, PAPOLA, PAPOLB, PAPOLG, PAPSS1,
PAPSS2, PARN, PARP1, PARS2, PASK, PBK, PC, PCCA, PCCB, PCK1, PCK2, PDE10A, PDE11A, PDE1A, PDE2A, PDE3A, PDE4A, PDE4B, PDE4D, PDE5A, PDE6C, PDE6G, PDE6H, PDGFRA, PDGFRB,
PDIK1L, PDK1, PDK2, PDK3, PDK4, PDPK1, PDS5B, PDXK, PEAK1, PEBP1, PEX1, PEX6, PFAS, PFKFB1, PFKFB2, PFKFB3, PFKFB4, PFKL, PFKM, PFKP, PFN1, PFN2, PGD, PGK1, PGK2,
PGS1, PHGDH, PHKG1, PHKG2, PI4K2A, PI4K2B, PI4KA, PI4KB, PIF1, PIK3C2A, PIK3C2B, PIK3C2G, PIK3C3, PIK3CA, PIK3CB, PIK3CD, PIK3CG, PIK3R4, PIKFYVE, PIM1, PIM2, PIM3, PINK1, PIP4K2A, PIP4K2B,
PIP4K2C, PIP5K1A, PIP5K1B, PIP5K1C, PIP5KL1, PKDCC, PKLR, PKM, PKMYT1, PKN1, PKN2, PKN3, PLK1, PLK2, PLK3, PLK4, PLK5, PMS1, PMS2, PMVK, PNCK, PNKP, PNPLA8, PNPO, POLA1,
POLD1, POLDIP3, POLE, POLQ, POLR2D, POMK, POPDC1, POPDC2, POR, PPARGC1A, PPARGC1B, PPIE, PPIL4, PPIP5K1, PPIP5K2, PPOX, PPRC1, PRAG1, PRKAA1, PRKAA2, PRKACA, PRKACB, PRKACG, PRKAG1, PRKAG2,
PRKAG3, PRKAR1A, PRKAR1B, PRKAR2A, PRKAR2B, PRKCA, PRKCB, PRKCD, PRKCE, PRKCG, PRKCH, PRKCI, PRKCQ, PRKCZ, PRKD1, PRKD2, PRKD3, PRKDC, PRKG1, PRKG2, PRKX, PRODH, PRP4K, PRPS1, PRPS1L1,
PRPS2, PRTFDC1, PSKH1, PSKH2, PSMA6, PSMC1, PSMC2, PSMC3, PSMC4, PSMC5, PSMC6, PSPC1, PSTK, PTBP1, PTBP2, PTBP3, PTK2, PTK2B, PTK6, PTK7, PTPA, PUF60, PXK, PYGL, PYGM,
QARS, QDPR, QRSL1, R3HCC1, R3HCC1L, RAB10, RAB11A, RAB11B, RAB12, RAB13, RAB14, RAB15, RAB17, RAB18, RAB19, RAB1A, RAB1B, RAB20, RAB21, RAB22A, RAB23, RAB24, RAB25, RAB26, RAB27A,
RAB27B, RAB28, RAB29, RAB2A, RAB2B, RAB30, RAB31, RAB32, RAB33A, RAB33B, RAB34, RAB35, RAB36, RAB37, RAB38, RAB39A, RAB39B, RAB3A, RAB3B, RAB3C, RAB3D, RAB40A, RAB40AL, RAB40B, RAB40C,
RAB41, RAB42, RAB43, RAB4A, RAB4B, RAB5A, RAB5B, RAB5C, RAB6A, RAB6B, RAB6C, RAB7A, RAB7B, RAB8A, RAB8B, RAB9A, RAB9B, RABL2A, RABL2B, RABL3, RABL6, RAC1, RAC2, RAC3, RAD17,
RAD50, RAD51, RAD51B, RAD51C, RAD51D, RAD54B, RAD54L, RAD54L2, RAF1, RALA, RALB, RALY, RALYL, RAN, RANBP17, RAP1A, RAP1B, RAP2A, RAP2B, RAP2C, RAPGEF2, RAPGEF3, RAPGEF4, RARS1, RARS2,
RASD1, RASD2, RASEF, RASL10A, RASL10B, RASL11A, RASL11B, RASL12, RAVER1, RAVER2, RBFOX1, RBFOX2, RBFOX3, RBKS, RBM10, RBM11, RBM12, RBM12B, RBM15, RBM15B, RBM17, RBM18, RBM19, RBM20, RBM22,
RBM23, RBM24, RBM25, RBM26, RBM27, RBM28, RBM3, RBM33, RBM34, RBM38, RBM39, RBM4, RBM41, RBM42, RBM43, RBM44, RBM45, RBM46, RBM47, RBM4B, RBM5, RBM6, RBM7, RBM8A, RBMS1,
RBMS2, RBMS3, RBMX, RBMX2, RBMXL1, RBMXL2, RBMXL3, RBMY1A1, RBMY1B, RBMY1D, RBMY1E, RBPMS, RBPMS2, RCAN2, RDM1, RECQL, RECQL4, RECQL5, REM1, REM2, RENBP, RERG, RERGL, RET, REV3L,
RFC1, RFC2, RFC4, RFC5, RFK, RHEB, RHEBL1, RHOA, RHOB, RHOBTB1, RHOBTB2, RHOBTB3, RHOC, RHOD, RHOF, RHOG, RHOH, RHOJ, RHOQ, RHOT1, RHOT2, RHOU, RHOV, RIGI, RIMKLA,
RIMKLB, RIOK1, RIOK2, RIOK3, RIPK1, RIPK2, RIPK3, RIT1, RIT2, RNASEL, RND1, RND2, RND3, RNF112, RNGTT, RNPC3, RNPS1, ROCK1, ROCK2, ROR1, ROR2, ROS1, RP2, RPL23A, RPS24,
RPS6KA1, RPS6KA2, RPS6KA3, RPS6KA4, RPS6KA5, RPS6KA6, RPS6KB1, RPS6KB2, RPS6KC1, RPS6KL1, RRAD, RRAGA, RRAGB, RRAGC, RRAGD, RRAS, RRAS2, RRM1, RRP7A, RTCA, RTCB, RTEL1, RTKN, RUNX1, RUNX2,
RUNX3, RUVBL1, RUVBL2, RYK, SAFB, SAFB2, SAMHD1, SAR1A, SAR1B, SARS1, SARS2, SART3, SBK1, SBK2, SBK3, SCAF4, SCAF8, SCG5, SCN8A, SCYL1, SCYL2, SCYL3, SDHA, SEPHS1, SEPHS2,
SEPTIN1, SEPTIN10, SEPTIN11, SEPTIN12, SEPTIN14, SEPTIN2, SEPTIN3, SEPTIN4, SEPTIN5, SEPTIN6, SEPTIN7, SEPTIN8, SEPTIN9, SETD1A, SETD1B, SETX, SF3B4, SF3B6, SFPQ, SGK1, SGK2, SHPK, SHPRH, SIK2, SIK3,
SIRT1, SIRT2, SIRT3, SIRT4, SIRT5, SIRT6, SIRT7, SKIC2, SLC22A4, SLC22A5, SLC27A1, SLC27A2, SLC27A3, SLC27A4, SLC27A5, SLC27A6, SLFN11, SLFN12, SLFN12L, SLFN13, SLFN14, SLFN5, SLFNL1, SLIRP, SLK,
SLTM, SMARCA1, SMARCA2, SMARCA4, SMARCA5, SMARCAD1, SMARCAL1, SMC1A, SMC1B, SMC2, SMC3, SMC4, SMC5, SMC6, SMCHD1, SMG1, SNRK, SNRNP200, SNRNP35, SNRNP70, SNRPA, SNRPB2, SORD, SPAG1, SPAST,
SPEG, SPEN, SPG7, SPHK1, SPHK2, SPO11, SPR, SQLE, SRC, SRCAP, SREK1, SRL, SRMS, SRP54, SRPK1, SRPK2, SRPK3, SRPRA, SRPRB, SRR, SRSF1, SRSF10, SRSF11, SRSF12, SRSF2,
SRSF3, SRSF4, SRSF5, SRSF6, SRSF7, SRSF8, SRSF9, SRXN1, SSB, ST13, STARD9, STING1, STK10, STK11, STK16, STK17A, STK17B, STK24, STK25, STK26, STK3, STK31, STK32A, STK32B, STK32C,
STK33, STK35, STK36, STK38, STK38L, STK39, STK4, STK40, STKLD1, STRADA, STRADB, STYK1, SUCLA2, SUCLG1, SUCLG2, SUPV3L1, SWAP70, SYK, SYN1, SYN2, SYN3, SYNCRIP, SYNJ1, SYNJ2, TAF1,
TAF15, TAOK1, TAOK2, TAOK3, TAP1, TAP2, TARDBP, TARS1, TARS2, TARS3, TBCK, TBK1, TCP1, TDRD10, TDRD12, TDRD9, TEC, TEK, TENT2, TEP1, TESK1, TESK2, TEX14, TGFBR1, TGFBR2,
TGM2, THG1L, THRAP3, TIA1, TIAL1, TIE1, TIMM44, TINAG, TK1, TK2, TKFC, TLK1, TLK2, TMEM250, TMEM63A, TMEM63B, TNIK, TNK1, TNK2, TNRC6A, TNRC6B, TNRC6C, TOP2A, TOP2B, TOR1A,
TOR1B, TOR2A, TOR3A, TOR4A, TP53, TP53I3, TP53RK, TPK1, TPX2, TRA2A, TRA2B, TRANK1, TRAP1, TREX1, TRIB1, TRIB2, TRIB3, TRIM23, TRIO, TRIP13, TRIT1, TRMT2A, TRMU, TRNAU1AP, TRNT1,
TRPM4, TRPM6, TRPM7, TRPV1, TRPV4, TSSK1B, TSSK2, TSSK3, TSSK4, TSSK6, TTBK1, TTBK2, TTF2, TTK, TTL, TTN, TUBA1A, TUBA1B, TUBA1C, TUBA3E, TUBA4A, TUBAL3, TUBB, TUBB1, TUBB2A,
TUBB2B, TUBB3, TUBB4A, TUBB4B, TUBB6, TUBB8, TUBD1, TUBE1, TUBG1, TUBG2, TUFM, TUT1, TWF1, TWF2, TWNK, TXK, TXNRD1, TXNRD2, TXNRD3, TYK2, TYMS, TYRO3, TYW1, TYW1B, U2AF1L4,
U2AF2, U2SURP, UBA1, UBA2, UBA3, UBA5, UBA6, UBA7, UBE2A, UBE2B, UBE2C, UBE2D1, UBE2D2, UBE2D3, UBE2D4, UBE2E1, UBE2E2, UBE2E3, UBE2F, UBE2G1, UBE2G2, UBE2H, UBE2I, UBE2J1, UBE2J2,
UBE2K, UBE2L3, UBE2M, UBE2N, UBE2O, UBE2Q1, UBE2Q2, UBE2QL1, UBE2R2, UBE2S, UBE2T, UBE2U, UBE2W, UBE2Z, UCK1, UCK2, UCKL1, UGDH, UGP2, UHMK1, UHRF1, ULK1, ULK2, ULK3, ULK4,
UPF1, UPF3A, UPF3B, URGCP, UXS1, VARS1, VARS2, VCP, VDAC2, VDAC3, VPS11, VPS4A, VPS4B, VRK1, VRK2, VRK3, VWA8, WARS1, WARS2, WEE1, WEE2, WHR1, WNK1, WNK2, WNK3,
WNK4, WRN, WRNIP1, XDH, XRCC2, XRCC3, XRCC5, XRCC6, XYLB, YARS1, YARS2, YES1, YME1L1, YTHDC2, ZAP70, ZBTB21, ZBTB33, ZBTB38, ZBTB4, ZCRB1, ZNF638, ZNG1A, ZNG1B, ZNG1C, ZNG1E,
ZNG1F, ZRANB3, ZRSR2
